Human papillomavirus type 78 regulatory protein E2 (gene: E2)
Homo sapiens, Enrichr library Virus-Host PPI P-HIPSTer 2020

Set type: human proteins that interact, or are predicted to interact, with a virus or viral protein
Resource: http://phipster.org/

Genes (77):
APP ARHGEF11 ARHGEF4 ATM B2M BAG3 BOLL BRCA1 BRD4 BRDT CD8A CDK2 CELF5 CSNK2A1 CTNNB1 DAAM1 DIAPH1 DIDO1 DOT1L DYNLL1 EEF2 EGFR ELAVL1 ENAH EP300
EVL EZR FASLG FBXO11 FN1 GRB2 GSK3B HNRNPA0 HNRNPA2B1 HNRNPA3 HSP90AA1 ITGA4 LILRB1 LRRK2 MSN NOL8 NPM1 PABPC1 PABPC4L PFAS PTBP1 RBM4 RBM45 RBM8A RBMXL3
SBDS SFN SRC SREK1 SRPK2 SRSF1 SRSF9 STAT1 STAT3 SUMO2 SYNCRIP SYVN1 TIAL1 TP53 TRIB3 TRIM28 TTN U2AF2 VARS1 VCAM1 YWHAB YWHAE YWHAG YWHAH YWHAQ
YWHAZ YY1
